Relations of Homo sapiens ORMDL1 in curated interaction databases, through Pathway Commons

ORMDL1 interacts with APP (BioGRID) [PMID 21832049]; AQP3 (BioGRID) [PMID 33961781]; AQP6 (IntAct/BioGRID) [PMID 32296183]; ARL13B (IntAct/BioGRID) [PMID 32296183]; ASGR2 (IntAct/BioGRID) [PMID 32296183]; COQ9 (IntAct/BioGRID) [PMID 32296183]; CPLX4 (IntAct/BioGRID) [PMID 32296183]; CREB3 (IntAct/BioGRID) [PMID 21516116, 31515488]; CREB3L1 (IntAct/BioGRID) [PMID 32296183]; CRELD1 (BioGRID) [PMID 33961781]; CXCR6 (BioGRID) [PMID 28514442]; DCUN1D5 (IntAct/BioGRID) [PMID 28514442]; DDX39A (BioGRID) [PMID 32393512]; EBAG9 (IntAct/BioGRID) [PMID 32296183]; EBP (IntAct/BioGRID) [PMID 32296183]; EHHADH (IntAct/BioGRID) [PMID 32296183]; ERGIC3 (IntAct/BioGRID) [PMID 32296183]; ESR1 (IntAct/BioGRID) [PMID 31527615]; FAM83H (IntAct/BioGRID) [PMID 26496610]; FPR1 (BioGRID) [PMID 33961781]; GGACT (BioGRID) [PMID 33961781]; GPR12 (BioGRID) [PMID 33961781]; GPR152 (IntAct/BioGRID) [PMID 32296183]; HNF4A (BIND) [PMID 14988562]; HSD17B11 (IntAct/BioGRID) [PMID 32296183].
ORMDL1 interacts with KCNK3 (IntAct) [PMID 36012204]; KCNK4 (IntAct/BioGRID) [PMID 32296183]; LEPROTL1 (IntAct) [PMID 32296183]; LMNA (BioGRID) [PMID 24623722]; LNX1 (IntAct/BioGRID) [PMID 32296183]; MAGEA8 (BioGRID) [PMID 33961781]; MAX (BIND) [PMID 12808131]; MFSD14B (IntAct/BioGRID) [PMID 32296183]; MYC (BIND) [PMID 12808131]; NEMF (IntAct/BioGRID) [PMID 28514442]; PCNX2 (IntAct/BioGRID) [PMID 32296183]; PGRMC2 (IntAct/BioGRID) [PMID 32296183]; PTH1R (BioGRID) [PMID 33961781]; REEP4 (IntAct/BioGRID) [PMID 32296183]; RNF5 (IntAct) [PMID 32296183]; SAR1A (IntAct/BioGRID) [PMID 32296183]; SCN3B (IntAct/BioGRID) [PMID 32296183]; SLC10A1 (IntAct/BioGRID) [PMID 32296183]; SLC10A6 (IntAct/BioGRID) [PMID 32296183]; SLC18A1 (IntAct/BioGRID) [PMID 32296183]; SLC22A4 (BioGRID) [PMID 33961781]; SLC22A8 (BioGRID) [PMID 33961781]; SLC22A9 (IntAct/BioGRID) [PMID 28514442]; SLC2A9 (BioGRID) [PMID 33961781]; SLC30A8 (IntAct/BioGRID) [PMID 32296183].
ORMDL1 interacts with SLC35C2 (IntAct/BioGRID) [PMID 32296183]; SLC5A6 (BioGRID) [PMID 33961781]; SPTLC1 (BioGRID) [PMID 35271311]; STOM (IntAct/BioGRID) [PMID 32296183]; TAF1 (BIND) [PMID 12808131]; TLCD4 (IntAct/BioGRID) [PMID 32296183]; TMBIM4 (IntAct) [PMID 17353931]; TMEM143 (IntAct/BioGRID) [PMID 32296183]; TMEM14B (IntAct/BioGRID) [PMID 32296183]; TMEM35A (IntAct/BioGRID) [PMID 32296183]; TMEM52B (IntAct/BioGRID) [PMID 32296183]; TMEM63B (IntAct/BioGRID) [PMID 26496610]; TTC33 (IntAct/BioGRID) [PMID 28514442]; TTYH1 (BioGRID) [PMID 33961781]; TUBA8 (BioGRID) [PMID 32296183]; VMA21 (IntAct/BioGRID) [PMID 32296183]; ZDHHC15 (IntAct/BioGRID) [PMID 32296183]; ZFYVE27 (IntAct/BioGRID) [PMID 32296183]; ZRANB1 (BioGRID) [PMID 35944360].